# ZNF157 (zinc finger protein 157)

Organism: Homo sapiens
Source: ChEA3 tissue library, endocrine glands
Content: genes co-expressed with the factor in samples of this tissue

Co-expressed genes (300):
BST1, SLC36A3, APBA2, TNNT2, PLEKHS1, RP11-805L22.2, DDX50P1, ADAM3A, IQANK1, NIFKP4, CLVS1, AC013262.1, FFAR2, CLSPN, FAR2P3, NPHS2, C1orf146, RP11-465I4.3, RPL12P26, RPL12P7, AC005740.3, C12orf43, AC005077.7, RP11-510I6.2, HCN1,
PLPPR4, RPL31P50, ATP8B5P, NPM3, CEP112, EIF4BP2, RP11-51O6.1, RP11-603K19.1, NR2E1, PRR7, NAGK, NCF4, FBXW12, KLHDC8B, RNF121, RPP21, ING2, MALRD1, P2RX5-TAX1BP3, PDSS2, HSD17B7, PLAC9, CIBAR1P2, ACOXL, TECRP1,
KIAA1210, LHX9, ISLR2, RPH3A, NR1I3, PLPPR2, GSG1, UGT1A1, VWA5B1, RPL7P9, FAM27E3, SLC8B1, GALNTL5, EIF3EP2, CFAP206, SLC68A1, RP11-646D13.1, RP11-153I24.5, RHOXF2, SLIRP-OT1, CIART, KHDC1, SPATA32, MED15P9, HEATR5B,
AACS, CDYL, FAM86DP, CCL15, BCORP1, ZNF880, ZC3H12D, RPL10P3, SLC35B4, TTLL9, NALCN, GPATCH11, SLC9A4, C20orf144, MS4A7, BRIP1, WFDC8, PCDHGA5, TRIM39, ZNF576, MICB, FANCC, TYW2, GNG7, ANKS3,
GCSHP5, RPL34P31, MNS1, ZNF8, ZNF268, CATSPERB, TMEM119, IHO1, TSPAN31, GCSH, RP11-169L17.3, PSPN, ZNF260, RPL12P1, RNASEK-C17orf49, CYP3A43, BRD4, NOL9, PARPBP, PARP11, PLA2G4E, CD27, MARCKSL1P2, RP11-77I22.4, KLHL6,
DFFA, PDZD7, FAM227B, SHOX, MKNK1, ZBTB8B, IGFLR1, RPL34P27, IPO5P1, STOML1, C5AR1, AJUBA, QPCTL, CYP8B1, CDH7, MIDEAS, INPP5E, TECR, SLC35F1, ZNF570, GS1-184P14.2, DCLRE1C, CFAP74, INSYN1, KLF8,
AC007679.1, LZTS2, GRM6, RP11-333E13.4, TRMT10B, DDIAS, TENT4B, PINLYP, ARFRP1, ISG20, THAP9, ZC3H8, ACSM2B, CFAP299, MYO3B, PNLIPRP1, HVCN1, RP11-621K7.1, RDH13, FARSB, AGMO, PAEP, HAX1, SFXN1, GPR82,
PFAS, NUP43, COG1, DGKB, RP11-57C13.5, SERAC1, CHRNA5, KCNAB3, CTC-281F24.3, LIN28B, PPP1R27, CNTLN, SRARP, CMBL, ZNF674, ITGAD, PPIAP11, MECR, BCDIN3D, IRAK1BP1, RP11-331G2.6, SPTLC1, LRAT, HERC2P5, DTD2,
ZNF556, SLC44A5, RPP14, TRMT2B, HERC2P8, ATP6V0A2, TMEM169, FAM221A, AL049794.1, POLR1D, IGHVII-30-43, ATP1B2, RNASEK, EIF2AK2, AARS2, LRRIQ1, WHAMM, TJP1, MIR9-1HG, ZNF540, DNAH17, RILPL2, SPECC1L-ADORA2A, CDH18, NTAN1,
IL21R, RP11-267J23.4, RP11-24B13.2, RP11-44M6.3, MARCHF8, TTC34, CREG2, SCNM1, PIF1, AP1M1, CYP2B6, CDKL5, PACS2, PXYLP1, ZCCHC9, SLC60A1, NUDT7, LYPD3, STRN, ZNF212, RPL7P23, FCN1, HYKK, LRRC57, GABPB2,
MPLKIP, AC136289.1, INKA2, CRB1, UTP6, SKINT1L, SPACA6, LRCH3, RP4-569D19.5, RP11-777J24.1, AC009237.8, PPIL3, H2BC26, ZNF724, PAN3, SCIMP, SLC35E2A, ZNF383, NPM1P40, SLC60A2, SLC30A4, NBEAP1, METTL2A, TTLL7, MPV17L,
SNX11, CSF3R, PIGBOS1, CORO2A, NIPAL1, TIAM2, UBAC2, OPHN1, PRRT2, HACD1, ZNF850, RGMA, ZNF793, RCN2, LRRC69, BCL11A, ATAD3C, MRPL3, CPB1, HAS2, ZNF587, RP5-928E24.4, LRFN3, MTBP, EXPH5
